Organism: Xenopus laevis
Source: Gene Ontology annotations
Aspect: biological process
Evidence codes: IEA electronic annotation

Genes annotated directly (3):
- ar.L: acts upstream of or within, IEA
- rwdd1.L (RWD domain containing 1 L homeolog): acts upstream of or within, IEA
- rwdd1.S (RWD domain containing 1 S homeolog): acts upstream of or within, IEA

GO term: androgen receptor signaling pathway
A nuclear receptor-mediated signaling pathway initiated by an androgen binding to an intracellular receptor of the nuclear receptor protein family, and ending with regulation of a downstream cellular process, e.g. transcription.
Identifier: GO:0030521
Synonyms: androgen receptor signalling pathway; nuclear-receptor-mediated androgen receptor signaling pathway
Parent terms: is a nuclear receptor-mediated steroid hormone signaling pathway
